Phenotype: resistance to chemicals: decreased (CTBT | fluconazole)
Species: Saccharomyces cerevisiae S288C
Database: Saccharomyces Genome Database phenotype annotations
Parent terms: is a resistance to chemicals: decreased

Genes whose perturbation gives this phenotype (1):
- YAP1 (DNA-binding transcription factor YAP1): null, classical genetics PMID:17204400
